GOBP_NEGATIVE_REGULATION_OF_CELL_CELL_ADHESION
Homo sapiens, MSigDB 2026.2.Hs, GO biological process

negative regulation of cell-cell adhesion

Exact source: GO:0022408

Members (191):
TIPE2, TNFSF18, PSMB1, PTPN22, IL10, PSMB3, RC3H1, YTHDF2, TIGIT, BTLA, DUSP3, CCL28, MIR181C, VTCN1, SDC4, CDKN2A, MIR27A, LILRB2, STAT5A, CCL25, FYN, PPARA, ZNF703, MIRLET7E, SMAD7,
MYADM, PSMB2, IFNA2, TWSG1, HFE, BMP4, SWAP70, MAPK7, PRKG1, CDSN, KLF4, CXCL12, B4GALNT2, TNFRSF14, LGALS9C, CBLB, SPN, RAG2, MIR221, CD300A, WNT1, LAG3, ASCL2, RIPOR2, RUNX3,
MAP2K1, PSMB10, EPCAM, CSK, MIR146A, PLA2G5, TNFSF4, MIRLET7G, LAPTM5, PPM1F, WNK1, HLA-G, IHH, MDK, APOA1, CR1, GPNMB, PSMA6, LAX1, RC3H2, ZC3H12A, JAK3, PDCD1LG2, CTLA4, PSMA1,
RUNX1, FXYD5, IFNB1, ABCA12, TGFB1, ZBTB7B, ANXA1, RGCC, MUC21, CDH1, FGL1, HMGB1, CEACAM1, PLG, PTPN2, PLA2G2A, MIR125A, PSMB9, HLA-E, ARG1, IL2, GTPBP4, TBX21, AKT1, LGALS9,
AKNA, BMP2, PSMB8, VSIR, UFL1, ALOX12, NF2, IL4I1, GNRH1, VEGFA, PLA2G2F, SLC4A2, MIR222, MIR21, SOCS1, HAVCR2, PSMA5, CD69, ADTRP, NEXMIF, MAP2K5, MIA3, TMX1, PRNP, CBL,
ASS1, HLA-DRB1, LOXL3, MIR141, ADAMTS18, VSIG4, CD9, PDCD1, MAD2L2, PRKCD, SPI1, BTN2A2, FOXP3, FOXJ1, LGALS9B, SH2B3, ZC3H8, GLI3, ADIPOQ, MIR31, PSMB4, DAPL1, CCL21, SPINT2, CD274,
SCRIB, CRTAM, CEBPB, LGALS1, GLMN, PLA2G2D, TNFRSF21, LGALS3, CBFB, PSMA3, PTPN11, MIR30B, XCL1, ARG2, METTL3, TRPV4, PODXL, PSMA7, TMEM131L, PSMA2, JAG1, BMP6, LILRB1, PRKAR1A, PTK2,
IFNL1, C1QTNF1, NOTCH1, JAK2, SERPINE2, ILDR2, CTSG, NOTCH4, DLG5, IRF1, SOCS5, TARM1, PSMA4, LILRB4, PAG1, IL1RN
